# vitelliform macular dystrophy 4

Organism: Homo sapiens
Source: GenCC gene-disease validity submissions

Genes (1):
- IMPG1 (interphotoreceptor matrix proteoglycan 1): strong (autosomal dominant, Labcorp Genetics (formerly Invitae)) PMID:23993198 PMID:28041643; moderate (autosomal dominant, Laboratory for Molecular Medicine); definitive (autosomal dominant, G2P) PMID:28644393

Identifier: MONDO:0014508
